# LINC01444

Organism: Homo sapiens
Source: Enrichr library lncHUB lncRNA Co-Expression
Set type: genes whose expression correlates most with the named gene across public RNA-seq samples
Resource: https://amp.pharm.mssm.edu/lnchub/

Genes (100):
S100A5, INPP5K, FOXE1, HHEX, PMEL, LIPG, GAL3ST3, SPRING1, LPCAT2, NPNT, SLC30A2, SLC25A29, TCTN3, TRMT9B, ZBED2, TMEM243, NPHP4, OTOS, NPC2, TRAK2, RILPL1, HRK, FSCN2, ST3GAL5, ADGRG1,
ENTPD1, TSHR, ITGA9, TCERG1L, TPMT, TPO, HEXA, CRYGN, MGAT4C, C10orf90, SNTA1, STK32A, SNX25, ST6GAL2, RXRG, SPMIP8, MAPKAPK3, SFTA3, SNX1, RSPH6A, CTSB, CPVL, WDR86, CD63, EPOR,
MXRA7, NPM2, C22orf39, ST6GALNAC3, PLPP3, HIRA, ZNF319, SYT14, C16orf46, LRRC2, C16orf89, LMO3, S100A13, MUC15, CLIP4, CDK2, RAB27A, PTCHD4, EIF2B2, IL36B, IYD, NKX2-1, RIOX2, DRC11, LURAP1,
DUOXA1, TG, VSTM4, RAPGEF3, VEGFC, SLC26A4, SLC4A5, PAX8, SERGEF, CPQ, MITF, LCN12, TMEM233, FBXO7, PDE8B, DAPK2, S100A1, SELENOV, SLC17A5, DMRT3, MESD, INPP5J, PEF1, DUOX1, ENTREP1
